GO term: peptide modification
Species: Rattus norvegicus
Database: Gene Ontology annotations
Description: The covalent alteration of one or more amino acid residues within a peptide, resulting in a change in the properties of that peptide.
Identifier: GO:0031179
Parent terms: is a peptide metabolic process
Child terms with annotated genes: peptide amidation (1)
Aspect: biological process
Evidence codes: IBA biological aspect of ancestor; IDA direct assay; IEA electronic annotation

Genes annotated directly (4):
- Ggt1 (gamma-glutamyltransferase 1): involved in, IDA PMID:11601992; IBA
- Lancl1 (LanC like glutathione S-transferase 1): involved in, IEA
- Lancl2 (LanC like glutathione S-transferase 2): involved in, IEA
- Lancl3 (LanC like family member 3): involved in, IEA

Further genes annotated to more specific terms (1):
Pam
